# mitochondrion organization

Organism: Arabidopsis thaliana
Source: Gene Ontology annotations
Aspect: biological process
Evidence codes: IBA biological aspect of ancestor; IEA electronic annotation; IGI genetic interaction; IMP mutant phenotype; TAS traceable author statement

A process that is carried out at the cellular level which results in the assembly, arrangement of constituent parts, or disassembly of a mitochondrion; includes mitochondrial morphogenesis and distribution, and replication of the mitochondrial genome as well as synthesis of new mitochondrial components.

Genes annotated directly (23):
- SHOT1 (Mitochondrial transcription termination factor family protein): involved in, IMP PMID:22942382
- MIRO2 (MIRO-related GTP-ase 2): involved in, IEA; IBA
- AT1G74350 (Intron maturase, type II family protein): involved in, IMP PMID:24506473
- TIM9 (Tim10/DDP family zinc finger protein): acts upstream of or within, IMP PMID:25104724
- PMD2 (Tropomyosin-like protein): acts upstream of or within, IMP PMID:22147290
- AT5G09570 (Cox19-like CHCH family protein): involved in, IEA; IBA
- ERS (glutamate tRNA synthetase): acts upstream of or within, TAS PMID:16107332
- AT5G13610 (sporulation RMD1-like protein, putative (DUF155)): acts upstream of or within, IMP PMID:26163700
- MIRO3 (MIRO-related GTP-ase 3): involved in, IEA; IBA
- BIGYIN (Tetratricopeptide repeat (TPR)-like superfamily protein): acts upstream of or within, IMP PMID:16510519
- nMAT1 (Intron maturase, type II family protein): involved in, IMP PMID:22429648
- SRS (Seryl-tRNA synthetase): acts upstream of or within, TAS PMID:16107332
- PMD1 (Tropomyosin-like protein): acts upstream of or within, IMP PMID:22147290
- AT5G24650 (Mitochondrial import inner membrane translocase subunit Tim17/Tim22/Tim23 family protein): acts upstream of or within, IGI with AT3G49560 PMID:27789739 | involved in, IEA
- PHB3 (prohibitin 3): acts upstream of or within, IMP PMID:17883375 | involved in, IBA
- TIM10 (Tim10/DDP family zinc finger protein): acts upstream of or within, IMP PMID:25104724
- AT3G49560 (Mitochondrial import inner membrane translocase subunit Tim17/Tim22/Tim23 family protein): acts upstream of or within, IGI with AT5G24650 PMID:27789739 | involved in, IEA
- AT5G46920 (Intron maturase, type II family protein): involved in, IMP PMID:22429648
- GLR3.5 (glutamate receptor 3.5): acts upstream of or within, IMP PMID:25367859
- HSP60 (heat shock protein 60): acts upstream of or within, TAS PMID:1349837
- MIRO1 (MIRO-related GTP-ase 1): acts upstream of or within, IMP PMID:18344283 | involved in, IEA; IBA
- DGS1 (dgd1 suppressor 1): acts upstream of or within, IMP PMID:31118221 | involved in, IBA
- DL1C (DYNAMIN-like 1C): acts upstream of or within, IMP PMID:14523248

Genes annotated directly: involved in, IBA (18):
AT1G03560, AT1G06710, AT1G55890, AT2G18330, AT2G32630, AT4G36580, AT5G16420, AT5G61990, ATH9, LON1, LON3, LON4, PHB1, PHB2, PHB4, PHB5, PHB6, PHB7

Genes annotated directly: involved in, IEA (4):
AT2G19080, AT4G37190, AT5G64400, NOXY38

Further genes annotated to more specific terms (67):
- AT1G02410 (cytochrome c oxidase assembly protein CtaG / Cox11 family)
- AT1G17350 (NADH:ubiquinone oxidoreductase intermediate-associated protein 30)
- AT1G18320 (Mitochondrial import inner membrane translocase subunit Tim17/Tim22/Tim23 family protein)
- AT1G22800 (S-adenosyl-L-methionine-dependent methyltransferases superfamily protein)
- AT1G52620 (Pentatricopeptide repeat (PPR) superfamily protein)
- AT1G52825 (sporulation-specific protein)
- AT1G53030 (Cytochrome C oxidase copper chaperone (COX17))
- AT1G62730 (Terpenoid synthases superfamily protein)
- AT1G65080 (Membrane insertion protein, OxaA/YidC with tetratricopeptide repeat domain-containing protein)
- AT1G66345 (Pentatricopeptide repeat (PPR) superfamily protein)
- AT1G72420 (NADH:ubiquinone oxidoreductase intermediate-associated protein 30)
- AT2G29020 (Rab5-interacting family protein)
- AT2G34050 (ATP synthase F1 complex assembly factor)
- AT2G35790 (uncharacterized protein)
- AT2G39725 (LYR family of Fe/S cluster biogenesis protein)
- AT2G44525 (NADH dehydrogenase ubiquinone 1 alpha subcomplex assembly factor-like protein (DUF498/DUF598))
- AT2G46455 (OxaA/YidC-like membrane insertion protein)
- AT2G47690 (NADH-ubiquinone oxidoreductase-like protein)
- AT3G03420 (Ku70-binding family protein)
- AT3G05550 (Hypoxia-responsive family protein)
- AT3G07910 (reactive oxygen species modulator-like protein)
- AT3G11070 (Outer membrane OMP85 family protein)
- AT3G16010 (Pentatricopeptide repeat (PPR-like) superfamily protein)
- AT3G25120 (Mitochondrial import inner membrane translocase subunit Tim17/Tim22/Tim23 family protein)
- AT3G28700 (NADH dehydrogenase ubiquinone complex I, assembly factor-like protein (DUF185))
- AT3G44370 (Membrane insertion protein, OxaA/YidC with tetratricopeptide repeat domain-containing protein)
- AT3G60150 (NADH dehydrogenase ubiquinone 1 alpha subcomplex assembly factor-like protein (DUF498/DUF598))
- AT3G62790 (NADH-ubiquinone oxidoreductase-like protein)
- AT3G62810 (complex 1 family protein / LVR family protein)
- AT4G01400 (oligomeric golgi complex subunit-like protein)
- AT4G14615 (sporulation-specific protein)
- AT4G26055 (uncharacterized protein)
- AT4G26670 (Mitochondrial import inner membrane translocase subunit Tim17/Tim22/Tim23 family protein)
- AT4G27585 (SPFH/Band 7/PHB domain-containing membrane-associated protein family)
- AT4G31010 (RNA-binding CRS1 / YhbY (CRM) domain-containing protein)
- AT4G39690 (MICOS complex subunit)
- AT5G05520 (Outer membrane OMP85 family protein)
- AT5G55510 (Mitochondrial import inner membrane translocase subunit Tim17/Tim22/Tim23 family protein)
- AT5G57080 (uncharacterized protein)
- AT5G59410 (Rab5-interacting family protein)
- AT5G63000 (Mitochondrial import inner membrane translocase subunit Tim17/Tim22/Tim23 family protein)
- AT5G67490 (succinate dehydrogenase assembly factor)
- ATOEP16-4 (Mitochondrial import inner membrane translocase subunit Tim17/Tim22/Tim23 family protein)
- COX17 (cytochrome c oxidase 17)
- ELM1 (fission ELM1-like protein (DUF1022))
- EMB1793 (LYR family of Fe/S cluster biogenesis protein)
- FIS1B (Tetratricopeptide repeat (TPR)-like superfamily protein)
- FRO1
- GCD1 (ribosomal protein L20)
- HCC1 (electron transport SCO1/SenC family protein)
- HCC2 (Thioredoxin superfamily protein)
- INDH (INDH1(iron-sulfur protein required for NADH dehydrogenase))
- MEE67 (Mitochondrial import inner membrane translocase subunit Tim17/Tim22/Tim23 family protein)
- OEP16-3 (Mitochondrial import inner membrane translocase subunit Tim17/Tim22/Tim23 family protein)
- OXA1 (inner membrane OXA1-like protein)
- OXA1L (inner membrane protein OXA1-like protein)
- PAP2
- RUG3 (Regulator of chromosome condensation (RCC1) family protein)
- SDHAF2 (succinate dehydrogenase assembly factor)
- SNF4 (sucrose nonfermenting-like protein)
- SYCO ARATH (Cysteinyl-tRNA synthetase, class Ia family protein)
- TIM13 (translocase of the inner mitochondrial membrane 13)
- TIM17-2 (translocase inner membrane subunit 17-2)
- TOM20-1 (translocase outer membrane 20-1)
- TOM20-2 (translocase outer membrane 20-2)
- TOM20-3 (translocase of outer membrane 20 kDa subunit 3)
- TOM20-4 (translocase of outer membrane 20-4)

Identifier: GO:0007005
Synonyms: mitochondria organization; mitochondrial biogenesis; mitochondrial organization; mitochondrion biogenesis; mitochondrion organisation
Parent terms: is a organelle organization
Child terms with annotated genes: mitochondrial fission (5); mitochondrial membrane organization (29); mitochondrial respiratory chain complex assembly (42); mitochondrial respirasome assembly (3)
